Gene list: MP_LOSS_OF_VIBRISSAE
Species: Mus musculus
Database: MSigDB 2026.2.Mm, Mammalian Phenotype Ontology
Description: inability to retain the stiff hairs that project from the face around the nose of most mammals, and which act as touch receptors
Exact source: MP:0001280

Members (5):
Egfr, Hr, Mpzl3, Scarf1, Tgm3
